regulation of DNA-templated transcription
Pseudomonas aeruginosa PAO1, Gene Ontology annotations

Any process that modulates the frequency, rate or extent of cellular DNA-templated transcription.

Identifier: GO:0006355
Synonyms: regulation of cellular transcription, DNA-dependent; regulation of transcription, DNA-dependent; regulation of transcription, DNA-templated
Parent terms: is a regulation of gene expression; is a regulation of RNA biosynthetic process
Regulates: regulates DNA-templated transcription
Child terms with annotated genes: regulation of transcription by RNA polymerase II (2); regulation of DNA-templated transcription elongation (5); negative regulation of DNA-templated transcription (79); positive regulation of DNA-templated transcription (86); regulation of DNA-templated transcription initiation (29)
Aspect: biological process
Evidence codes: EXP inferred from experiment; IBA biological aspect of ancestor; IDA direct assay; IEA electronic annotation; IMP mutant phenotype

Genes annotated directly (19):
- algP (alginate regulatory protein AlgP): involved in, IMP PMID:1698761
- algQ (anti-RNA polymerase sigma 70 factor): involved in, IMP PMID:12706510; IEA
- algR (alginate biosynthesis regulatory protein AlgR): involved in, EXP PMID:15466037; IEA; IBA
- ampR (transcriptional regulator AmpR): involved in, IDA PMID:22479525; IEA; IBA
- anr (transcriptional regulator Anr): involved in, IMP PMID:1900277; IMP PMID:20553552; IEA
- cdhR (CdhR family transcriptional regulator): involved in, IMP PMID:19406895; IEA; IBA
- exsA (exoenzyme S transcriptional regulator ExsA): involved in, IDA PMID:7635828; IEA; IBA
- fleQ (transcriptional regulator FleQ): involved in, IDA PMID:12218010; IEA
- gbdR (protein GbdR): involved in, IDA PMID:17951379; IMP PMID:24097953; IEA; IBA
- lasR (transcriptional regulator LasR): involved in, IDA PMID:1902216; IEA
- lexA (LexA repressor): involved in, IDA PMID:1494343; IEA
- oxyR (transcriptional regulator): involved in, EXP PMID:22275523; IEA; IBA
- PA2020 (transcriptional regulator): involved in, IDA PMID:15336398; IBA; IEA
- PA2657 (two-component response regulator): involved in, IMP (has input PA0327; part of response to calcium ion; has input PA0320; part of response to calcium ion) PMID:26755627; IMP (has input PA0327; part of response to calcium ion) PMID:33674436; IEA; IBA
- PA4596 (transcriptional regulator): involved in, IDA PMID:25143244; IEA; IBA
- pvdS (extracytoplasmic-function sigma-70 factor): involved in, IMP PMID:7751284; IEA; IBA
- rpoS (RNA polymerase sigma factor RpoS): involved in, IDA PMID:10383954; IEA; IBA
- rsaL (regulatory protein RsaL): involved in, IDA PMID:16385073
- trpI (HTH-type transcriptional regulator TrpI): involved in, IDA PMID:1904858; IEA; IBA

Genes annotated directly: involved in, IEA; IBA (284):
aguR, algU, amgR, argR, arsR, atuR, betI, bexR, bfmR, catR, chpD, copR, creB, cynR, cysB, dhcR, eraR, femI, fliA, foxI, fpvI, fruR, gacA, gbuR, gfnR,
glcC, glmR, glpR, gltR, gntR, gpuR, iciA, irlR, iscR, kdpE, metR, mexT, mmsR, mtlR, mvfR, nalC, nalD, narL, nfxB, ohrR, ospR, PA0032, PA0034, PA0056, PA0120,
PA0121, PA0123, PA0133, PA0149, PA0159, PA0163, PA0167, PA0181, PA0191, PA0207, PA0217, PA0218, PA0233, PA0248, PA0253, PA0272, PA0367, PA0448, PA0472, PA0477, PA0479, PA0487, PA0491, PA0528, PA0533,
PA0564, PA0601, PA0701, PA0708, PA0739, PA0756, PA0784, PA0791, PA0797, PA0815, PA0816, PA0828, PA0864, PA0876, PA0877, PA0929, PA0942, PA1067, PA1109, PA1128, PA1138, PA1141, PA1145, PA1157, PA1184,
PA1201, PA1223, PA1226, PA1229, PA1235, PA1261, PA1264, PA1269, PA1285, PA1290, PA1300, PA1309, PA1312, PA1315, PA1328, PA1363, PA1380, PA1399, PA1403, PA1413, PA1437, PA1484, PA1490, PA1504, PA1520,
PA1526, PA1570, PA1599, PA1603, PA1619, PA1627, PA1653, PA1738, PA1759, PA1760, PA1826, PA1836, PA1850, PA1853, PA1859, PA1864, PA1961, PA2047, PA2050, PA2056, PA2076, PA2093, PA2115, PA2121, PA2123,
PA2206, PA2220, PA2267, PA2270, PA2276, PA2316, PA2332, PA2334, PA2383, PA2417, PA2447, PA2469, PA2479, PA2488, PA2489, PA2497, PA2511, PA2523, PA2534, PA2547, PA2551, PA2591, PA2601, PA2681, PA2696,
PA2737, PA2758, PA2798, PA2834, PA2838, PA2846, PA2848, PA2877, PA2879, PA2896, PA2917, PA2921, PA2930, PA2957, PA3045, PA3077, PA3122, PA3124, PA3135, PA3184, PA3204, PA3220, PA3225, PA3269, PA3285,
PA3321, PA3322, PA3341, PA3398, PA3410, PA3423, PA3433, PA3458, PA3565, PA3594, PA3599, PA3678, PA3711, PA3714, PA3771, PA3776, PA3778, PA3782, PA3830, PA3845, PA3895, PA3898, PA3899, PA3927, PA3973,
PA3995, PA4032, PA4070, PA4094, PA4120, PA4135, PA4145, PA4174, PA4184, PA4185, PA4203, PA4288, PA4354, PA4381, PA4396, PA4436, PA4659, PA4769, PA4806, PA4878, PA4896, PA4902, PA4906, PA4914, PA4983,
PA4984, PA4989, PA5029, PA5059, PA5116, PA5157, PA5189, PA5218, PA5293, PA5342, PA5382, PA5428, PA5437, PA5438, PA5506, PA5525, parR, pcaQ, pfeR, phoB, phoP, pmrA, pprB, pruR, psrA,
ptxR, ptxS, rbsR, rocA1, rpoD, sigX, soxR, vreI, xylS

Genes annotated directly: involved in, IEA (157):
PA4421, PA3596, PA1182, PA3174, PA2010, rtcR, PA0243, PA1397, pmpR, PA0279, PA4341, PA1241, PA1335, PA3757, vfr, PA1142, PA2196, ntrC, PA0017, PA4530, cbpA, PA2704, himD, rpoH, PA3804,
PA3965, PA2588, phhR, PA5403, PA3133, putA, pcaR, oruR, PA2780, PA3067, PA3921, PA5179, PA4112, PA4021, PA5166, PA1009, PA3381, qscR, PA3508, spoOJ, PA1015, PA4080, pilR, dnr, PA3027,
PA2449, PA2299, fimX, cbrB, ada, prtN, bfiR, PA1196, mexR, nusB, PA0125, hfq, PA2082, morA, fur, PA4787, PA5032, PA1978, PA0861, PA2577, bphP, PA3308, PA3094, PA2484, PA2899,
PA2354, PA1467, PA5431, PA2665, pchR, erdR, PA1879, PA2005, PA2718, fis, PA0306, PA2766, PA3215, PA0847, PA1945, PA1298, PA2100, PA1785, PA1630, PA4398, fleR, PA1347, PA0048, PA0839, cspD,
PA4074, amrZ, PA2556, PA2281, PA2785, PA4157, bkdR, PA0475, PA0275, PA3056, PA0547, acoR, PA3932, PA4784, himA, pyrR, PA4077, hutC, PA4508, PA0236, PA5324, PA2897, vqsM, liuR, PA4165,
PA2376, PA3260, np20, rhlR, PA5283, PA1351, glnK, PA3420, PA0268, roxR, PA2096, PA2359, ntrB, birA, PA3249, PA3689, phoR, PA0285, lrp, algB, PA2802, PA2028, PA2032, PA5085, cbrA,
PA4132, PA0484, PA1136, PA1663, cueR, mifR, cifR

Genes annotated directly: involved in, IBA (9):
- dksA (suppressor protein DksA)
- nirL (heme d1 biosynthesis protein NirL)
- PA0267 (hypothetical protein)
- PA0513 (heme d1 biosynthesis protein NirG)
- PA0515 (heme d1 biosynthesis protein NirD)
- PA4703 (hypothetical protein)
- PA5536 (hypothetical protein)
- prtR (HTH-type transcriptional regulator PrtR)
- rpoN (RNA polymerase factor sigma-54)

Genes annotated directly: involved in, IBA; IEA (21):
mfd, PA0116, PA0225, PA0436, PA0535, PA0906, PA1283, PA1359, PA1374, PA1607, PA1884, PA2312, PA2692, PA2713, PA3034, PA4169, PA4499, PA4674, PA4831, PA4987, PA5301

Further genes annotated to more specific terms (38):
- rnk (nucleoside diphosphate kinase regulator)
- PA0471 (transmembrane sensor)
- PA3940 (DNA binding protein)
- greB (transcription elongation factor GreB)
- PA1050 (hypothetical protein)
- PA0150 (transmembrane sensor)
- eraS (sensor kinase EraS)
- exsC (exoenzyme S synthesis protein ExsC)
- fpvR (protein FpvR)
- toxR (transcriptional regulator ToxR)
- ptrA (repressor PtrA)
- hupB (DNA-binding protein HU)
- PA1026 (hypothetical protein)
- nusG (transcription antitermination protein NusG)
- nrdR (transcriptional regulator NrdR)
- desT (transcriptional regulator)
- greA (transcription elongation factor GreA)
- PA0799 (helicase)
- PA3409 (transmembrane sensor)
- mvaT (transcriptional regulator MvaT)
- PA2797 (hypothetical protein)
- PA3347 (hypothetical protein)
- nusA (transcription elongation factor NusA)
- PA1915 (hypothetical protein)
- PA2895 (hypothetical protein)
- nosR (regulatory protein NosR)
- PA1364 (transmembrane sensor)
- rocR (DNA-binding response regulator RocR)
- mucA (sigma factor AlgU negative regulator MucA)
- foxR (anti-sigma factor FoxR)
- amiR (aliphatic amidase regulator)
- PA4895 (transmembrane sensor)
- exsD (hypothetical protein)
- PA3900 (transmembrane sensor)
- vreR (sigma factor regulator VreR)
- PA5348 (DNA-binding protein)
- femA (ferric-mycobactin receptor FemA)
- flgM (protein FlgM)
